Organism: Homo sapiens
Source: Harmonizome dataset HMDB Metabolites of Enzymes
Set type: metabolite
Association: protein-metabolite associations by manual literature curation
Measurement: association by literature curation

Genes (120):
- AGK (acylglycerol kinase)
- AKAP13 (A-kinase anchoring protein 13)
- ARAF (A-Raf proto-oncogene, serine/threonine kinase)
- ARHGAP29 (Rho GTPase activating protein 29)
- ARHGAP45 (Rho GTPase activating protein 45)
- ARHGEF2 (Rho/Rac guanine nucleotide exchange factor 2)
- ARHGEF28 (Rho guanine nucleotide exchange factor 28)
- AWAT1 (acyl-CoA wax alcohol acyltransferase 1)
- AWAT2 (acyl-CoA wax alcohol acyltransferase 2)
- BRAF (B-Raf proto-oncogene, serine/threonine kinase)
- CDC42BPA (CDC42 binding protein kinase alpha)
- CDC42BPB (CDC42 binding protein kinase beta)
- CDC42BPG (CDC42 binding protein kinase gamma)
- CDIPT (CDP-diacylglycerol--inositol 3-phosphatidyltransferase)
- CDS1 (CDP-diacylglycerol synthase 1)
- CDS2 (CDP-diacylglycerol synthase 2)
- CEL (carboxyl ester lipase)
- CHN1 (chimerin 1)
- CHN2 (chimerin 2)
- CHPT1 (choline phosphotransferase 1)
- CIT (citron rho-interacting serine/threonine kinase)
- DAGLA (diacylglycerol lipase alpha)
- DAGLB (diacylglycerol lipase beta)
- DEF8 (differentially expressed in FDCP 8 homolog)
- DGAT1 (diacylglycerol O-acyltransferase 1)
- DGAT2 (diacylglycerol O-acyltransferase 2)
- DGAT2L6 (diacylglycerol O-acyltransferase 2 like 6)
- DGKA (diacylglycerol kinase alpha)
- DGKB (diacylglycerol kinase beta)
- DGKD (diacylglycerol kinase delta)
- DGKE (diacylglycerol kinase epsilon)
- DGKG (diacylglycerol kinase gamma)
- DGKH (diacylglycerol kinase eta)
- DGKI (diacylglycerol kinase iota)
- DGKK (diacylglycerol kinase kappa)
- DGKQ (diacylglycerol kinase theta)
- DGKZ (diacylglycerol kinase zeta)
- GAL3ST1 (galactose-3-O-sulfotransferase 1)
- GMIP (GEM interacting protein)
- KSR1 (kinase suppressor of ras 1)
- KSR2 (kinase suppressor of ras 2)
- LIPC (lipase C, hepatic type)
- LIPE (lipase E, hormone sensitive type)
- LIPF (lipase F, gastric type)
- LIPG (lipase G, endothelial type)
- LPL (lipoprotein lipase)
- MOGAT1 (monoacylglycerol O-acyltransferase 1)
- MOGAT2 (monoacylglycerol O-acyltransferase 2)
- MOGAT3 (monoacylglycerol O-acyltransferase 3)
- MYO9A (myosin IXA)
- MYO9B (myosin IXB)
- PCYT1A (phosphate cytidylyltransferase 1A, choline)
- PDZD8 (PDZ domain containing 8)
- PGS1 (phosphatidylglycerophosphate synthase 1)
- PITPNM1 (phosphatidylinositol transfer protein membrane associated 1)
- PLCB1 (phospholipase C beta 1)
- PLCB2 (phospholipase C beta 2)
- PLCB3 (phospholipase C beta 3)
- PLCB4 (phospholipase C beta 4)
- PLCD1 (phospholipase C delta 1)
- PLCD3 (phospholipase C delta 3)
- PLCD4 (phospholipase C delta 4)
- PLCE1 (phospholipase C epsilon 1)
- PLCG1 (phospholipase C gamma 1)
- PLCG2 (phospholipase C gamma 2)
- PLCH1 (phospholipase C eta 1)
- PLCH2 (phospholipase C eta 2)
- PLCZ1 (phospholipase C zeta 1)
- PLEKHM1 (pleckstrin homology and RUN domain containing M1)
- PLEKHM1P1 (pleckstrin homology and RUN domain containing M1 pseudogene 1)
- PLEKHM3 (pleckstrin homology domain containing M3)
- PLPP1 (phospholipid phosphatase 1)
- PLPP2 (phospholipid phosphatase 2)
- PLPP3 (phospholipid phosphatase 3)
- PNLIP (pancreatic lipase)
- PNLIPRP1 (pancreatic lipase related protein 1)
- PNLIPRP2 (pancreatic lipase related protein 2 (gene/pseudogene))
- PNLIPRP3 (pancreatic lipase related protein 3)
- PNPLA2 (patatin like domain 2, triacylglycerol lipase)
- PNPLA3 (patatin like domain 3, 1-acylglycerol-3-phosphate O-acyltransferase)
- PNPLA4 (patatin like domain 4, phospholipase and triacylglycerol lipase)
- PRKCA (protein kinase C alpha)
- PRKCB (protein kinase C beta)
- PRKCD (protein kinase C delta)
- PRKCE (protein kinase C epsilon)
- PRKCG (protein kinase C gamma)
- PRKCH (protein kinase C eta)
- PRKCI (protein kinase C iota)
- PRKCQ (protein kinase C theta)
- PRKCZ (protein kinase C zeta)
- PRKD1 (protein kinase D1)
- PRKD2 (protein kinase D2)
- PRKD3 (protein kinase D3)
- RACGAP1 (Rac GTPase activating protein 1)
- RAF1 (Raf-1 proto-oncogene, serine/threonine kinase)
- RAPGEF2 (Rap guanine nucleotide exchange factor 2)
- RASGRP1 (RAS guanyl releasing protein 1)
- RASGRP2 (RAS guanyl releasing protein 2)
- RASGRP3 (RAS guanyl releasing protein 3)
- RASGRP4 (RAS guanyl releasing protein 4)
- RASSF1 (Ras association domain family member 1)
- RASSF5 (Ras association domain family member 5)
- ROCK1 (Rho associated coiled-coil containing protein kinase 1)
- ROCK2 (Rho associated coiled-coil containing protein kinase 2)
- SGMS1 (sphingomyelin synthase 1)
- SGMS2 (sphingomyelin synthase 2)
- SNTG1 (syntrophin gamma 1)
- STAC (SH3 and cysteine rich domain)
- STAC2 (SH3 and cysteine rich domain 2)
- STAC3 (SH3 and cysteine rich domain 3)
- TNS2 (tensin 2)
- TRPC3 (transient receptor potential cation channel subfamily C member 3)
- TRPC6 (transient receptor potential cation channel subfamily C member 6)
- TRPC7 (transient receptor potential cation channel subfamily C member 7)
- UNC13A (unc-13 homolog A)
- UNC13B (unc-13 homolog B)
- UNC13C (unc-13 homolog C)
- VAV1 (vav guanine nucleotide exchange factor 1)
- VAV2 (vav guanine nucleotide exchange factor 2)
- VAV3 (vav guanine nucleotide exchange factor 3)

Gene list: DG(22:1(13Z)/22:5(7Z,10Z,13Z,16Z,19Z)/0:0)
Link: http://www.hmdb.ca/metabolites/HMDB07642
